Organism: Caenorhabditis elegans
Source: Gene Ontology annotations
Aspect: cellular component
Evidence codes: IEA electronic annotation

Genes annotated directly (2):
- taf-6.1 (TAF (TBP-associated transcription factor) family;TAF6 C-terminal HEAT repeat domain-containing protein;Transcription initiation factor TFIID subunit 6): part of, IEA
- taf-6.2 (TAF6 C-terminal HEAT repeat domain-containing protein): part of, IEA

GO term: SLIK (SAGA-like) complex
A SAGA-type histone acetyltransferase complex that contains a smaller form of Spt7 (lacking the SPT8 binding region) than the fungal SAGA complex, and consequently lacks Spt8. The complex is involved in the yeast retrograde response pathway, which is important for gene expression changes during mitochondrial dysfunction.
Identifier: GO:0046695
Synonyms: SAGA (alt) complex; SALSA complex; SLIK/SALSA complex
Parent terms: is a SAGA-type complex
